Organism: Homo sapiens
Source: Enrichr library Tissue Protein Expression from ProteomicsDB
Set type: proteins with high abundance in a cell line or tissue by mass spectrometry
Resource: https://www.proteomicsdb.org/

Genes (301):
ABCA1, ABCA4, ABCC10, ABCC11, ABCC2, ABTB3, ACRBP, ADAMTS8, ADCY10, ADGB, AGTPBP1, AKAP17A, AKAP6, AKR1C1, AMOTL1, ANKRD52, ANXA2P2, APBB1IP, AQP11, ARLN, ATP13A3, ATP6V1C2, ATP7A, ATP8B1, B4GALT3,
BARX1, BRI3, BTC, C1QL1, CA12, CACNA1A, CAPN13, CARD11, CASQ1, CCDC169, CCDC81, CCNC, CCND1, CD70, CDC14B, CDH17, CDH6, CDK2AP1, CELSR1, CHPF2, CHSY3, CMIP, COL8A1, CPA4, CPEB1,
CPNE8, CPNE9, CRLF2, CYP4F11, DCC, DCLK1, DCUN1D3, DCX, DDX24, DGKK, DHRS12, DIP2C, DNA2, DNAH14, DNAJC25, DNASE1L1, DNASE1L3, DSE, DUSP15, DUSP28, DYRK1A, EFCAB5, EFNB1, ELAVL3, ENPEP,
ERCC4, FAM27D1, FAS, FCRLA, FEZF2, FLG, FZD6, GABRG1, GAL3ST1, GBA1, GBP5, GCNT2P1, GFPT2, GNG4, GOLM2, GPAM, GPC6, GPR108, GSTM4, GUCY1B1, H1-8, HAS1, HAVCR1, HELZ, HGD,
HLA-DQB2, HMMR, HPS3, HSFX1, HUS1, IFI27, IFIH1, IFIT2, IGFBP3, IKBKE-AS1, IL12RB1, IRS2, ITIH5, ITPRIP, JSRP1, KANK1, KAZN, KCNH1, KCNMA1, KCTD9, KEAP1, KIAA0513, KIF20B, KIFC3, KLHDC8A,
KRABD3, KREMEN2, KSR2, LARGE1, LBH, LDAF1, LHFPL2, LIAT1, LRP1B, LZTS2, MACC1, MAP7D2, MCPH1, MELTF, MGAT4B, MLLT11, MOB3A, MOSPD1, MS4A7, MTMR10, MTMR7, MYH13, MYH7B, MYL12A, MYL12B,
MYL5, MYO5B, NDST1, NEK5, NEK6, NFASC, NINJ1, NLRP7, NPAS1, NUDT6, ODF2L, OR2B2, OR52N5, OR5AC1, PACSIN1, PAK1IP1, PAM, PAPPA, PCDH12, PCSK5, PDE5A, PDZD8, PDZK1, PDZK1IP1, PER2,
PERP, PEX1, PFKFB3, PIKFYVE, PITPNM3, PLEKHA2, PLEKHF1, PLEKHG7, PLXDC2, PNMA3, PNRC1, PPFIA3, PPP1R36, PRKAR1B, PROK2, PRRT2, PTPRZ1, R3HCC1, RAD1, RAD54L, RAP1B, RAP1GAP, RAPGEFL1, RECQL4, RGS22,
RIT1, RNF103, RNF14, RPGRIP1, RPL22L1, RRAD, RTKN, RUSC1, RXRG, RYR3, SCLT1, SEL1L3, SEMA4B, SEMA5A, SERPINA12, SH2D4A, SH2D4B, SH2D5, SH3PXD2A, SIK1, SLC12A4, SLC16A4, SLC16A8, SLC25A25, SLC25A35,
SLC30A5, SLC4A4, SLC8A1, SLC9C2, SMG6, SMPDL3A, SORCS2, SOX9, SPHK1, SPMAP2L, SPMIP2, SPMIP7, SPRN, STAB1, SUN1, SVOP, SYT5, SYT8, TAF2, TAF4B, TAFA1, TARS3, TBCCD1, TBXAS1, TEDC1,
TEX261, TGFA, TGFB1, THBD, TIPE1, TLCD4, TM6SF1, TMEM14A, TMEM151A, TMEM208, TMEM9, TNFRSF10B, TNFRSF12A, TNS4, TPK1, TPSG1, TRAM2, TRIM22, TRIM67, TRIQK, TRPV3, TSC2, TSPAN9, TXNDC16, TYRO3,
UBAP1, UBE2D1, UCN3, UCP3, UGT1A6, USH2A, USP22, VLDLR, VTI1A, WDR17, WDR19, WDR33, WDR72, WDR81, YDJC, YIPF2, ZAR1L, ZDHHC16, ZFYVE26, ZNF117, ZNF185, ZNF208, ZNF43, ZNF430, ZNF778,
ZNF862

Gene set: A-498 cell
